Organism: Rattus norvegicus
Source: Gene Ontology annotations
Aspect: cellular component
Evidence codes: IDA direct assay; IEA electronic annotation; ISO sequence orthology

Genes annotated directly (14):
- Kcnab1 (potassium voltage-gated channel subfamily A regulatory beta subunit 1): located in, IDA PMID:8756417
- Syncrip (synaptotagmin binding, cytoplasmic RNA interacting protein): located in, IDA PMID:15475564
- Fmr1 (fragile X messenger ribonucleoprotein 1): located in, IDA PMID:12112448
- Ppp5c (protein phosphatase 5, catalytic subunit): located in, IDA PMID:16899232
- Ptpn5 (protein tyrosine phosphatase, non-receptor type 5): located in, IDA PMID:8331384
- Pcsk5 (proprotein convertase subtilisin/kexin type 5): located in, IDA PMID:10408612
- Gigyf2 (GRB10 interacting GYF protein 2): located in, IEA; ISO
- Grip1 (glutamate receptor interacting protein 1): located in, IDA PMID:11978826
- Dlg4 (discs large MAGUK scaffold protein 4): located in, IDA PMID:20802490
- Slc1a1 (solute carrier family 1 member 1): located in, IDA (part of pyramidal neuron) PMID:9542890
- Map2 (microtubule-associated protein 2): located in, IDA (part of Purkinje cell; part of cerebellum) PMID:3835499
- Gria1 (glutamate ionotropic receptor AMPA type subunit 1): located in, IDA PMID:23844251
- Rab3ip (RAB3A interacting protein): located in, IDA PMID:22445341
- Kcnb1 (potassium voltage-gated channel subfamily B member 1): located in, IDA PMID:24355600; IDA PMID:8978827

Further genes annotated to more specific terms (1):
Nefh

GO term: proximal dendrite
The dendrite of the dendritic tree that is closest to the neuronal cell body (the soma).
Identifier: GO:1990635
Parent terms: is a dendrite
Child terms with annotated genes: basal proximal dendrite (1)
